Organism: Homo sapiens
Source: MSigDB 2026.2.Hs, Human Phenotype Ontology

Members (237):
AARS1 AIRE AKT1 ALDH3A2 AMBN AMELX AMTN ANAPC1 APC ARVCF ATR ATRIP AXIN2 B3GALT6 BAZ1B BMP1 BUD23 C1R C1S CARS1 CCDC134 CCDC8 CENPE CEP152 CEP295
CEP63 CHD3 CLDN1 CLDN16 CLDN19 CLEC7A CLIP2 CNNM4 COG6 COL17A1 COL1A1 COL1A2 COL7A1 COMT COX7B CPAP CREBBP CRTAP CTBP1 CTSK CUL7 CYP27B1 CYP2R1 DBR1 DDX59
DHCR7 DIAPH1 DLX3 DNA2 DNAJC21 DNAJC30 DSPP EDA EDARADD EIF4H ELMO2 ELN ENAM EP300 ERCC1 ERCC2 ERCC3 ERCC4 ERCC6 ERCC8 FAM20A FAM20C FBXO28 FERMT1 FGF10
FGF3 FGFR1 FGFR2 FGFR3 FKBP10 FKBP6 FLNB FOSL2 GALNS GALNT3 GJA1 GLB1 GNAS GNB2 GP1BB GPR68 GREM2 GRHL2 GTF2E2 GTF2H5 GTF2I GTF2IRD1 GTF2IRD2 HCCS HIRA
HLA-DQA1 HLA-DQB1 HRAS IFITM5 IFNG IFT122 IFT43 IFT52 IL17F IL17RA IL17RC IRF6 IRX5 ITGA6 ITGB4 ITGB6 JMJD1C KCNJ2 KLK4 KRT14 KRT5 LAMA3 LAMB3 LAMC2 LIMK1
LMX1B LONP1 LRP4 LRP6 LTBP3 MBTPS2 METTL27 MIA3 MMP1 MMP20 MPLKIP MSX1 MYH3 NCF1 NDUFB11 NECTIN1 NECTIN4 NF1 NIN NSD1 NSMCE2 NUP133 NUP85 OBSL1 OCRL
ODAPH OFD1 ORAI1 P3H1 P4HB PAK2 PAX9 PCNT PDE4D PEX1 PEX6 PGAP1 PHEX PIK3C2A PIK3R1 PLEC PLK4 POLD3 POLR1B POLR1C POLR1D PORCN PPIB PTBP1 PTDSS1
RAD21 RBBP8 RECQL4 RELT RFC2 RHOA RNF113A RNU12 ROGDI RREB1 RUNX2 SACK1H SATB1 SCUBE3 SEC24C SEC24D SERPINF1 SERPINH1 SLC10A7 SLC13A5 SLC24A4 SLC29A3 SLC35A2 SMARCA2 SMARCD2
SMOC2 SP6 SP7 SPARC STAT3 STIM1 STX16 STX1A SUMO1 TARS1 TBCE TBL2 TBX1 TCIRG1 TCOF1 TGFA TMEM165 TMEM270 TMEM38B TNFRSF11A TP63 TRAF3IP2 TRAIP TRIM37 TRIP11
TSC1 TSC2 TTC7A UFD1 VDR VPS37D WDR19 WDR35 WDR72 WNT10A WNT10B ZNF469

Gene list: HP_ABNORMAL_ODONTOID_TISSUE_MORPHOLOGY
Abnormal odontoid tissue morphology. An abnormality of an odontoid tissue. []
Exact source: HP:3000050
